negative regulation of BMP signaling pathway (GO:0030514)
Danio rerio, FishEnrichr library GO Biological Process GeneRIF

Set type: genes linked to the term through PubMed papers that mention both

Genes (12):
ldb2a, en2a, bmp2b, sox9b, smad7, egr1, szl, runx3, ndr1, irx1b, tgfb1a, edn1
